Organism: Homo sapiens
Source: Enrichr library DSigDB
Set type: genes related to a drug: targets, kinase assay hits, perturbation signatures and literature links
Resource: http://tanlab.ucdenver.edu/DSigDB/DSigDBv1.0/

Genes (19):
- ALOX15 (arachidonate 15-lipoxygenase)
- ALOX15B (arachidonate 15-lipoxygenase type B)
- ATAD5 (ATPase family AAA domain containing 5)
- EHMT2 (euchromatic histone lysine methyltransferase 2)
- GFER (growth factor, augmenter of liver regeneration)
- GLS (glutaminase)
- HSD17B10 (hydroxysteroid 17-beta dehydrogenase 10)
- HSP90AA1 (heat shock protein 90 alpha family class A member 1)
- KCNK3 (potassium two pore domain channel subfamily K member 3)
- KDM4A (lysine demethylase 4A)
- KDM4E (lysine demethylase 4E)
- MAPT (microtubule associated protein tau)
- MTOR (mechanistic target of rapamycin kinase)
- PAFAH1B2 (platelet activating factor acetylhydrolase 1b catalytic subunit 2)
- RELA (RELA proto-oncogene, NF-kB subunit)
- SMN1 (survival of motor neuron 1, telomeric)
- SMN2 (survival of motor neuron 2, centromeric)
- STK33 (serine/threonine kinase 33)
- TDP1 (tyrosyl-DNA phosphodiesterase 1)

Gene set: Caffeic acid phenethyl ester TTD 00002641
